MP_ABNORMAL_GLUTATHIONE_LEVEL
Mus musculus, MSigDB 2026.2.Mm, Mammalian Phenotype Ontology

anomaly in the amount of a tripeptide compound consisting of glutamic acid attached via its side chain to the N-terminus of cysteinylglycine

Exact source: MP:0012603

Members (12):
- AA467197
- Aldh1l2 (aldehyde dehydrogenase 1 family, member L2)
- Cth (cystathionine gamma lyase)
- Gclm (glutamate-cysteine ligase, modifier subunit)
- Ggt1 (gamma-glutamyltransferase 1)
- Lias (lipoic acid synthetase)
- Msrb1 (methionine sulfoxide reductase B1)
- Naxd (NAD(P)HX dehydratase)
- Nfe2l2 (nuclear factor, erythroid derived 2, like 2)
- Pon3 (paraoxonase 3)
- Selenov (selenoprotein V)
- Slc38a2 (solute carrier family 38, member 2)
